Organism: Homo sapiens
Source: Enrichr library DisGeNET
Set type: genes associated with a disease
Resource: https://www.disgenet.org

Genes (103):
ABCA3, ADCY6, ADCY9, AIFM1, ALDH1A3, ALDH7A1, BMPER, CD40LG, CDC45, CDC6, CDT1, CHAT, CHRNE, CNTNAP1, COA5, COA7, COA8, COL2A1, COMT, COQ7, COX10, COX14, COX20, COX6B1, CPT2,
CREB1, CREBBP, CYP1A2, DMPK, DNAAF3, DPM1, EDA, EFTUD2, EGFR, EP300, ERVK-11, ERVK-19, ERVK-9, ETFA, ETFB, ETFDH, FAM20C, FASTKD2, FGFR1, FGFR2, FOXF1, G6PD, GBA1, GMNN, HLCS,
IFT52, IGHMBP2, IL13, IL1A, KAT6A, LGI4, LIFR, LYRM4, MEGF10, MIR21, MMAA, MMAB, MMUT, MT-TN, MT-TS1, MTM1, NAGS, NDST1, NKX2-1, NPC2, ORC1, ORC4, ORC6, OTX2, PET100,
PIK3C2A, PRH2, PROS2P, PRRX1, RPS28, RTN3, SCO1, SCO2, SDCCAG8, SFTPB, SFTPC, SFTPD, SIK1, SLC35A1, SLC52A3, SMN1, SMN2, SOX9, STAT5B, STT3B, SYT2, TACO1, TGFB1, UBE3B, USP9X,
VEGFC, VPS33A, ZPR1

Set: Respiratory distress
